# gray platelet syndrome

Organism: Mus musculus
Source: Alliance of Genome Resources disease annotations
Evidence codes: IEA electronic annotation; TAS traceable author statement

A blood platelet disease characterized by selective deficiency in the number and contents of platelet alpha-granules, macrothrombocytopenia, enlarged platelets, myelofibrosis, splenomegaly, and increased bleeding time that has material basis in homozygous or compound heterozygous mutation in the NBEAL2 gene on chromosome 3p21.

Associated genes (2):
- Gfi1b (growth factor independent 1B): implicated via orthology, IEA based on GFI1B (Hsa)
- Nbeal2 (neurobeachin-like 2): implicated, TAS (Nbeal2<gps>) PMID:26950939; TAS (Nbeal2<tm1Lex>) PMID:23863626; TAS (Nbeal2<tm1a(EUCOMM)Wtsi>) PMID:25258341 | implicated via orthology, IEA based on NBEAL2 (Hsa)

Identifier: DOID:0111044
Synonyms: BDPLT4; GPS; gray platelet syndromes; grey platelet syndrome; grey platelet syndromes; platelet alpha-granule deficiency
Parent terms: is a autosomal recessive disease; is a blood platelet disease; is a syndrome; is a Inherited Blood Coagulation Disease
